GO term: inositol monophosphate phosphatase activity
Species: Danio rerio
Database: Gene Ontology annotations
Description: Catalysis of the reaction: myo-inositol phosphate + H2O = myo-inositol + phosphate.
Identifier: GO:0052834
Parent terms: is a inositol phosphate phosphatase activity
Child terms with annotated genes: inositol monophosphate 4-phosphatase activity (1)
Aspect: molecular function
Evidence codes: IEA electronic annotation

Genes annotated directly (1):
- bpnt2 (3'(2'), 5'-bisphosphate nucleotidase 2): enables, IEA

Further genes annotated to more specific terms (1):
inpp5f
